# formaldehyde catabolic process

Organism: Sus scrofa
Source: Gene Ontology annotations
Aspect: biological process
Evidence codes: IBA biological aspect of ancestor; IEA electronic annotation

The chemical reactions and pathways resulting in the breakdown of formaldehyde (methanal, H2C=O), the simplest aldehyde.

Genes annotated directly (3):
- ADH4 (alcohol dehydrogenase 4 (class II), pi polypeptide): involved in, IBA
- ESD (esterase D): involved in, IEA
- ADH5 (alcohol dehydrogenase 5 (class III), chi polypeptide): involved in, IEA; IBA

Identifier: GO:0046294
Synonyms: formaldehyde breakdown; formaldehyde catabolism; formaldehyde degradation; methanal catabolic process; methanal catabolism
Parent terms: is a small molecule catabolic process; is a aldehyde catabolic process; is a formaldehyde metabolic process; is a cellular detoxification of aldehyde
